Organism: Escherichia coli K-12
Source: Gene Ontology annotations
Aspect: molecular function
Evidence codes: IBA biological aspect of ancestor; IDA direct assay; IEA electronic annotation

Genes annotated directly (4):
- yegX (putative glycosyl hydrolase YegX): enables, IEA
- chiA (endochitinase): enables, IEA
- rrrD: enables, IDA PMID:17914239; IEA; IBA
- rrrQ: enables, IEA; IBA

GO term: lysozyme activity
Catalysis of the hydrolysis of the beta-(1->4) linkages between N-acetylmuramic acid and N-acetyl-D-glucosamine residues in a peptidoglycan.
Identifier: GO:0003796
Synonyms: 1,4-N-acetylmuramidase activity; mucopeptide glucohydrolase activity; mucopeptide N-acetylmuramoylhydrolase activity; muramidase activity; N,O-diacetylmuramidase activity
Parent terms: is a hydrolase activity, hydrolyzing O-glycosyl compounds; is a peptidoglycan muralytic activity
